# spermatogenic failure 2

Organism: Homo sapiens
Source: Alliance of Genome Resources disease annotations
Evidence codes: IAGP association of genotype and phenotype

A spermatogenic failure that is characterized by azoospermia or severe oligozoospermia that has material basis in homozygous or compound heterozygous mutation in the MSH4 gene on chromosome 1p31.

Associated genes (1):
- MSH4 (mutS homolog 4): implicated, IAGP

Identifier: DOID:0070164
Synonyms: ASG; aspermiogenesis factor; SPGF2
Parent terms: is a autosomal dominant disease; is a spermatogenic failure
